Transcription factor: EBF2 (EBF transcription factor 2)
Species: Homo sapiens
Database: ChEA3 tissue library, prostate
Content: genes co-expressed with the factor in samples of this tissue

Co-expressed genes (300):
GFRA2, THSD7A, TRA2A, CDH12P2, RNF144A, ASAH1, RP11-288H12.3, SAMD5, ACAD11, MICD, GHR, GAPDHP42, KIF25, RORC, HSPE1P11, CDO1, EBF1, ZNF559, CTC-493P15.2, FHL5, TTC14, PCDHGA3, ASZ1, NAIP, LY86,
CLEC5A, KAT2B, ZNF559-ZNF177, MEOX2, ZNF140, RPL7P16, KCNK17, FBXL5, MYO1G, VIP, ZNF418, CLK4, TRNT1, PCMTD1, RP11-116B13.1, LRP2BP, TSPO2, PHOSPHO2, CRBN, AOAH, DEFA8P, RP4-800G7.2, KCNIP1, NSUN7, TREML2,
IFT27, KHDRBS3, FAM149A, SLC19A2, SLC25A27, RP11-532F6.2, TRIM50, AC073109.2, UVSSA, KIF5C, HK3, RP11-652G5.2, RP11-365F18.1, TRBV6-5, ZNF528, ALG1L1P, NME8, TCIM, TRIM10, ZFP2, ZNF84, ITLN1, CTC-224D3.1, CAMP, SNAP91,
CTC-461H2.2, PCARE, NCF1C, THEMIS, GLP1R, NAT8, RP1-131F15.2, DYNC1I1, TRIM52, PRKN, IRF4, ATP2C1, ARPP21, TRIM63, LST1, PDCD1, MFSD6, RHAG, CRIPAK, GUCY1A1, ZNF767P, OTOF, HSPA8P15, POLI, TAC1,
ZCWPW1, TXLNB, ATP8A1, PDE8B, CACNA1D, SENP7, ZNF10, CYFIP2, GIMAP5, AC008746.5, CD36, RP11-537I16.2, PHF10, MTATP6P21, AC055733.1, UGT3A2, AC008592.3, TRBV19, FAM13A, DEFA4, RP11-252I14.2, DUSP26, PDE7B, DOK2, PRPH2,
PLA2G7, CICP3, FRMD1, CNTN4, CSGALNACT1, TRIM15, WNT2, AC011380.8, CKMT2, AL672296.1, RALGPS1, YPEL1, WDR27, CRYGN, PCDHGA1, DPY19L3, PLPP5, ARFGEF3, CFAP70, PKDCC, CBLB, ZMAT1, LY6G6F, BNIP3P11, CATSPER3,
SPTA1, CCL26, ANKRD61, FAXDC2, SPOCK1, TREML1, TDRD3, SOFU1, ZNF197, CLDN22, RPL21P44, GYPA, TREML4, NCR3, CASR, TAGAP, ADHFE1, ZNF606, RP11-848G14.5, CLCN1, CRB2, MAP3K5, GIMAP1-GIMAP5, KLHL32, CETN4P,
TENT2, TREM1, RNF103, SMCO1, CFAP36, SGCD, ABC7-481722F1.1, WDR49, FBXO25, PCDHB18P, GARNL3, LCN12, PPP1R21, CCDC144NL, RP11-346C16.1, ZNF235, CPNE4, MTMR14, PDLIM3, SLC23A1, PTPRN, FKBP7, CRIP3, RCOR3, DEFA1B,
WDR19, LEP, RP11-232D9.4, SMAD9, PTCRA, ICA1L, GPT, ARHGEF38, KLC4, ATP11B, FGF17, BMPR1B, APPL2, COL23A1, SCML4, ICA1, TPT1P5, TECRL, DEFA3, FAM162B, KCNG3, TMEM178A, SLC12A2, SPATA24, SHISA2,
GIMAP1, SLC25A29, CDH19, HMGCLL1, TEX56P, TREML3P, CC2D2A, RP11-521C10.1, NPHP3, PRKAG3, RP11-374M1.11, TREM2, RP11-277I20.3, TBC1D10C, AMN1, CCDC69, ARPC4-TTLL3, RP3-369A17.6, YBX1P4, CMYA5, IPCEF1, RAB44, CCDC159, RP11-346C16.2, TPO,
MYOM2, TLCD5, IP6K3, ERVK3-1, ANGPTL1, NEBL, PGBD2, LAT2, PAQR9, TAB3, CNTN3, RNF133, PARP11, SLC5A7, PDE1A, ACADSB, RBM5, ZNF846, AC000078.5, ADAMDEC1, LTA, RP11-163E9.2, PKD2L1, KEL, SPDYE11,
TRDN, MDH1B, NCF1B, RALGAPA2, SPMIP2, SLED1, FGL2, CHN2, DNAAF11, ZNF25, TOX, RNF130, ZKSCAN1, CYTIP, BHLHE22, AC096582.9, RGS17, HAND1, RP3-525L6.2, DEFA1, ARHGAP30, MYOZ3, RP11-1264N5.1, SYTL3, RP1-199J3.5
